# symporter activity

Organism: Homo sapiens
Source: Harmonizome dataset GO Molecular Function Annotations 2023
Set type: molecular function
Association: gene-molecular function associations from curated gene annotations
Measurement: association by literature curation

Enables the active transport of a solute across a membrane by a mechanism whereby two or more species are transported together in the same direction in a tightly coupled process not directly linked to a form of energy other than chemiosmotic energy. (Gene Ontology, GO_0015293)

Genes (7):
- SLC2A12 (solute carrier family 2 member 12)
- SLC16A7 (solute carrier family 16 member 7)
- SLC46A1 (solute carrier family 46 member 1)
- SLC5A12 (solute carrier family 5 member 12)
- SLC4A4 (solute carrier family 4 member 4)
- SLC46A2 (solute carrier family 46 member 2)
- SLC2A10 (solute carrier family 2 member 10)

Link: http://amigo.geneontology.org/amigo/term/GO:0015293
